# BL6582 (NUMB)

Organism: Homo sapiens
Source: Harmonizome dataset NURSA Protein Complexes
Set type: protein complex
Association: protein-protein complex associations by identification of protein in complex recovered using IP-MS
Measurement: protein complex by immuno-precipitation followed by mass spectrometry

Genes (204):
DDB1, CCT6A, PGK1, TCOF1, INTS1, HSPD1, UBA1, YWHAE, RAN, RIF1, LDHB, SARNP, NPM1, DDX19A, RANBP2, PSMA5, MSH6, PSME3, TUBB6, DSG1, RUVBL1, CCT3, NDRG1, FASN, MATR3,
EEF1A1, NONO, PUF60, PFN1, RFC3, XRCC6, RFC2, HNRNPM, SMC2, KPNB1, HDGF, ADD1, MTPN, SMC1A, RBM39, ASS1, PSMA7, TUBA3E, PBRM1, LYZ, HSPA5, HDAC1, MAD1L1, TPI1, SFPQ,
CNOT1, SMC4, KIF23, ELOB, HNRNPU, HSP90AA1, ARF3, HLTF, DDX3Y, CAND1, CNOT9, TUBB2A, RAVER1, EIF5AL1, KPNA2, EIF4A1, SFN, ACTL6A, XRCC5, CSE1L, ELOC, SP1, KIF2C, RPRD1B, PKM,
TAGLN3, HSPA8, WDR5, WAPL, HOOK3, DDX17, HSPA1B, DDX39A, YWHAG, CHD5, PTBP1, PPIA, DNAJA1, PRDX6, TUBA1C, RAD50, BAZ1A, EZR, HCFC1, CCAR2, YWHAZ, API5, RACGAP1, SNRPD3, TRIP13,
EIF4A3, ANXA2, HSPA1L, TARDBP, RFC4, RCC2, ENO3, PRKDC, ENO1, RUVBL2, TUBB4B, GTF2I, FIP1L1, PCMT1, SNRPN, PRDX1, SUMO2, AHCY, HSP90AB1, CCT7, ADD3, IQGAP1, NUMB, HSPA6, UBA52,
RGPD4, EIF4A2, NUDC, TUBB3, SOD1, PCBP3, EIF5A, HDLBP, CALR, TBC1D22B, ARMC7, U2AF1, PGAM2, DCD, TBL1XR1, DSP, ANXA1, LDHA, ANLN, TPX2, WRNIP1, RANGAP1, ARHGDIA, RPA1, PFKP,
TPR, TUBB7P, ACTG2, RBBP7, COPZ1, BAIAP2, MTA2, SCAF8, CCT2, EEF1G, HNRNPK, PDIA6, SF3B3, S100A6, NACC1, HNRNPA1, TXN, PHGDH, IPO5, TOP2A, TRIM28, TUBB, BLM, CCAR1, FEN1,
PEBP1, HDAC2, PCMTD1, HSPA2, ELAVL1, GAPDH, ACTG1, PCBP1, GATAD2B, EEF1A2, CFL2, PARP1, CDC42BPB, PCBP2, SNRPA1, HSPB1, YWHAB, RBBP4, TRIM21, NUMA1, GPI, LMNA, DDX46, MOB1A, CCT4,
TKT, SMC3, CHD8, DDX5
